Dermanura phaeotis: curated Gene Ontology annotations
Source: UniProt-GOA
Evidence codes: ISS sequence or structural similarity

mitochondrial inner membrane (cellular component, GO:0005743)
- MT-CYB (Cytochrome b): located in, ISS
